Organism: Sus scrofa
Source: Gene Ontology annotations
Aspect: biological process
Evidence codes: IEA electronic annotation; ISS sequence or structural similarity

Genes annotated directly (4):
- AKR1A1 (aldo-keto reductase family 1 member A1): involved in, IEA; ISS
- CRYL1 (crystallin lambda 1): involved in, IEA
- DCXR (dicarbonyl and L-xylulose reductase): involved in, IEA
- SORD (sorbitol dehydrogenase): involved in, IEA

GO term: D-glucuronate catabolic process
The chemical reactions and pathways resulting in the breakdown of D-glucuronate, the D-enantiomer of glucuronate.
Identifier: GO:0042840
Synonyms: D-glucuronate breakdown; D-glucuronate catabolism; D-glucuronate degradation
Parent terms: is a glucuronate catabolic process
